transferase activity, transferring alkyl or aryl (other than methyl) groups
Aspergillus nidulans FGSC A4, Gene Ontology annotations

Catalysis of the transfer of an alkyl or aryl (but not methyl) group from one compound (donor) to another (acceptor).

Identifier: GO:0016765
Synonyms: transferase activity, transferring alkyl or aryl groups, other than methyl groups
Parent terms: is a transferase activity
Child terms with annotated genes: 6,7-dimethyl-8-ribityllumazine synthase activity (1); 3-deoxy-7-phosphoheptulonate synthase activity (3); 3-phosphoshikimate 1-carboxyvinyltransferase activity (3); O-acetylhomoserine aminocarboxypropyltransferase activity (1); cystathionine gamma-synthase activity (1); cysteine synthase activity (3); dihydropteroate synthase activity (1); glutathione transferase activity (17); hydroxymethylbilane synthase activity (1); methionine adenosyltransferase activity (1); prenyltransferase activity (30); riboflavin synthase activity (1); spermidine synthase activity (1); thiamine-phosphate diphosphorylase activity (1); UDP-N-acetylglucosamine 1-carboxyvinyltransferase activity (1); deoxyhypusine synthase activity (1); tryptophan dimethylallyltransferase activity (1); 2-(3-amino-3-carboxypropyl)histidine synthase activity (4); tRNA 4-demethylwyosine alpha-amino-alpha-carboxypropyltransferase activity (1); rRNA small subunit aminocarboxypropyltransferase activity (1); cysteine synthase activity, acting on O-succinyl-L-serine (1)
Aspect: molecular function
Evidence codes: IEA electronic annotation

Genes annotated directly: enables, IEA (17):
ANIA_03228, ANIA_05600, ANIA_08142, ANIA_08878, ANIA_10289, ANIA_11194, aromA, asqH2, ausN, cox10, cysD, erg20, erg9, nptA, tdiB, xptA, xptB

Further genes annotated to more specific terms (57):
- ANIA_00121 (hydroxymethylbilane synthase hemC)
- ANIA_00130 (tRNA(Phe) (4-demethylwyosine(37)-C(7)) aminocarboxypropyltransferase)
- ANIA_00354 (3-deoxy-7-phosphoheptulonate synthase aroG)
- ANIA_00401 (uncharacterized protein)
- ANIA_00629 (glutathione S-transferase)
- ANIA_00654 (protein ggpS)
- ANIA_00687 (spermidine synthase)
- ANIA_01222 (S-adenosylmethionine synthetase sasA)
- ANIA_01592 (FPP/GGPP synthase family protein)
- ANIA_01673 (3-deoxy-7-phosphoheptulonate synthase class II)
- ANIA_01981 (Rab geranylgeranyltransferase BET4)
- ANIA_02002 (protein farnesyltransferase ram1)
- ANIA_02407 (bifunctional terpene synthase/polyprenyl synthetase family protein)
- ANIA_02611 (uncharacterized protein)
- ANIA_02948 (glutathione S-transferase family protein)
- ANIA_03255 (glutathione S-transferase family protein)
- ANIA_03298 (putative DSBA family oxidoreductase)
- ANIA_03456 (cystathionine gamma-synthase)
- ANIA_03747 (Rab geranylgeranyltransferase BET2)
- ANIA_03849 (putative 2-hydroxychromene-2-carboxylate isomerase)
- ANIA_04215 (glutaredoxin)
- ANIA_04231 (riboflavin synthase)
- ANIA_04341 (uncharacterized protein)
- ANIA_04905 (protein gstA)
- ANIA_05178 (alcohol dehydrogenase ADH4)
- ANIA_05701 (3-deoxy-7-phosphoheptulonate synthase aroF)
- ANIA_05711 (ribosome biogenesis protein TSR3)
- ANIA_05831 (uncharacterized protein)
- ANIA_06024 (protein gstB)
- ANIA_06032 (trifunctional dihydropteroate synthetase/dihydrohydroxymethylpterin pyrophosphokinase/dihydroneopterin aldolase FOL1)
- ANIA_06091 (Zn(II)2Cys6 transcription factor)
- ANIA_06158 (MAPEG family protein)
- ANIA_06648 (uncharacterized protein)
- ANIA_06810 (uncharacterized protein)
- ANIA_06936 (2-hydroxychromene-2-carboxylate isomerase)
- ANIA_08075 (deoxyhypusine synthase)
- ANIA_08125 (putative C6 transcription factor)
- ANIA_08143 (FPP/GGPP synthase family protein)
- ANIA_08886 (repressor protein)
- ANIA_08918 (Zn(II)2Cys6 transcription factor)
- ANIA_09299 (glutathione S-transferase family protein)
- ANIA_10273 (glutathione S-transferase family protein)
- ANIA_10340 (trans-hexaprenyltranstransferase)
- ANIA_10379 (putative cell wall organization protein/glutathione transferase (Gto3))
- ANIA_10472 (bifunctional hydroxyethylthiazole kinase/thiamine-phosphate diphosphorylase)
- ANIA_10544 (uncharacterized protein)
- ANIA_10718 (lumazine synthase RIB4)
- cbr1
- cdc43 (protein geranylgeranyltransferase type I subunit CDC43)
- cysB
- cysF
- dph1 (2-(3-amino-3-carboxypropyl)histidine synthase DPH1)
- dph2
- glr1 (glutathione-disulfide reductase glrA)
- maiA (maleylacetoacetate isomerase maiA)
- qutR
- ramB (bifunctional protein farnesyltransferase/protein geranylgeranyltransferase)
